Set: intrinsic apoptotic signaling pathway in response to DNA damage (GO:0008630)
Species: Drosophila melanogaster
Database: FlyEnrichr library GO Biological Process 2018
Set type: genes annotated to a Gene Ontology biological process

Genes (14):
Brca2, nbs, Msh6, Debcl, wts, spel1, lok, Dp, p53, hid, hpo, Buffy, Rbf, rpr
